phosphatidylcholine-sterol O-acyltransferase activity
Bos taurus, Gene Ontology annotations

Catalysis of the reaction: phosphatidylcholine + a sterol = a sterol ester + 1-acylglycerophosphocholine.

Identifier: GO:0004607
Parent terms: is a acyltransferase activity, transferring groups other than amino-acyl groups
Aspect: molecular function
Evidence codes: IEA electronic annotation

Genes annotated directly (1):
- LCAT (lecithin-cholesterol acyltransferase): enables, IEA
